Gene set: PMC4454074-srep10806-s1.pdf-17-STK24 STK24
Species: Homo sapiens
Database: Enrichr library Rummagene kinases
Study: PMC4454074
Set type: gene sets mined from supplementary tables of open-access papers
Resource: https://rummagene.com/

Genes (24):
TNFRSF19 ZFP91 ZBTB20 VGLL4 TAGAP TOR1AIP2 THAP2 TLR6 ZNF148 UBAC2 TXNDC9 TRRAP TEX2 TSPAN5 XRN1 ZCCHC2 TGFBR1 XPO1 VPS54 TNFSF11 TAS2R60 TEKT3 TP53BP1 ZHX1
